possess
Homo sapiens, Harmonizome dataset GeneRIF Biological Term Annotations

Set type: biological term
Association: gene-biological term associations from literature-supported statements describing functions of genes
Measurement: association by literature curation

Genes (186):
CHRNA5, CASP3, FMO3, PHKA2, OGA, HP, CDK4, MIR16-1, MSRA, HSPG2, CD274, POLL, TP73, GSTP1, ABL1, DCN, MSTN, SLC6A3, SOCS3, IL2RA, IFNL3, PLG, CD58, KLK2, XPNPEP2,
ARHGDIB, ADAM10, SNCA, TRIM21, HDAC1, PKM, PRDX1, PPP2CA, APP, INSIG2, AKR1B15, ADAM17, DSG3, SLC6A4, PROM1, MYC, BCL2, AGL, FOXO3, TNF, ERCC5, IGHE, PPID, NOTCH1, APOE,
CALN1, SLC31A1, FCGR3B, CDK6, FGL1, PTEN, APOA5, ABCG8, RAB11B, STAT3, FLT1, BRCA1, MMP9, DAG1, VCP, GNE, ADH1B, LTF, CDK1, BRAF, BPIFA1, KISS1R, MEIS1, RABL6, YWHAQ,
GPR85, DKK3, SERPINE1, COMT, NR3C2, KIT, FN1, CDK11B, GSTT1, SRPX, ALDH18A1, ADRB2, VEGFA, IRAK4, ZNF496, CANT1, KCNK5, CD59, PDCD1, MMP2, BRI3BP, KIF2C, CDK2, CDC14B, PPARG,
LEP, GCG, RPS13, SOX2, HRK, SLPI, SELL, CLEC6A, RAB3A, KRT9, CXCL9, ETV4, TH, MAPT, PHKB, TYR, POU5F1, TP53, KCNQ1, PHKA1, TNFSF18, CAMKK2, SLC26A5, EGFR, RBP3,
KDR, DAZL, ABCG5, STK11, NOX5, FBN1, RARA, SLC9A1, ITGA6, ELANE, POMT2, SMAD2, TRPV2, CD44, GPR55, LEPR, SLC4A1, POMT1, SLC25A13, CACNA1C, PTMA, IGF2, YWHAZ, FMR1, DCX,
ATOH1, ESR1, MIR34A, NFATC3, KDM5B, CABP7, TRPV1, BAK1, KCNMA1, KISS1, ETV6, GFOD3P, CNR2, TRPV4, RB1, CKB, SRPX2, IGBP1, FOXP3, PRDX2, VAMP2, SELP, PDE7B, MIR15A, CSF3R,
MECOM, IL7R, ATXN7, MET, ITGAE, SERPINA5, TK1, STRADA, GSTM1, PRKAB1, BST2
